Organism: Mus musculus
Source: miEAA, miRWalk GO mature

microRNAs (4):
mmu-miR-326-3p, mmu-miR-125b-5p, mmu-miR-324-5p, mmu-miR-466h-5p

microRNA set: GO0060830 ciliary receptor clustering involved in smoothened signaling pathway
